Organism: Pseudomonas aeruginosa PAO1
Source: Gene Ontology annotations
Aspect: molecular function
Evidence codes: EXP inferred from experiment; IDA direct assay; IEA electronic annotation

Genes annotated directly (1):
- algD: enables, EXP PMID:12135385; EXP PMID:1370473; IDA PMID:2470755; IDA PMID:7521247; 1 more

GO term: GDP-mannose 6-dehydrogenase activity
Catalysis of the reaction: GDP-alpha-D-mannose + H2O + 2 NAD+ = GDP-D-mannuronate + 3 H+ + 2 NADH.
Identifier: GO:0047919
Parent terms: is a oxidoreductase activity, acting on the CH-OH group of donors, NAD or NADP as acceptor
